Gene list: Aquaporin-mediated Transport R-HSA-445717
Species: Homo sapiens
Database: Enrichr library Reactome 2022
Set type: genes taking part in a curated pathway
Resource: https://reactome.org/download-data

Genes (50):
ADCY1 ADCY2 ADCY4 ADCY5 ADCY6 ADCY7 ADCY8 ADCY9 AQP10 AQP11 AQP12A AQP2 AQP3 AQP4 AQP5 AQP6 AQP7 AQP8 AQP9 AVPR2 GNAS GNB1 GNB2 GNB3 GNB4
GNB5 GNG10 GNG11 GNG12 GNG13 GNG2 GNG3 GNG4 GNG5 GNG7 GNG8 GNGT1 GNGT2 MINDY4 MYO5B NLRP3 PRKACB PRKACG PRKAR1A PRKAR1B PRKAR2A PRKAR2B PRKCA RAB11A RAB11FIP2
